# conidiobolomycosis

Organism: Homo sapiens
Source: Harmonizome dataset DISEASES Text-mining Gene-Disease Association Evidence Scores
Set type: disease
Association: gene-disease associations from automated text-mining of biomedical literature
Measurement: association by text-mining

An subcutaneous mycosis that is a chronic inflammatory or granulomatous fungal infection caused by Conidiobolus species, which is restricted to the nasal submucosa and characterized by polyps or palpable restricted subcutaneous masses. Symptoms include nasal obstruction, drainage and sinus pain. Subcutaneous nodules develop in the nasal and perinasal regions. (Human Disease Ontology, DOID_0050279)

Genes (1):
VPREB1
